Transcription factor: NKX2-5 (NK2 homeobox 5)
Species: Homo sapiens
Database: DoRothEA, low-confidence levels D and E
Confidence scale: A (highest, curated) to E (lowest, predicted from motifs or co-expression)

Confidence E, negative mode of regulation (4):
- DACT2 (dishevelled binding antagonist of beta catenin 2)
- DACT3 (dishevelled binding antagonist of beta catenin 3)
- DACT1 (dishevelled binding antagonist of beta catenin 1)
- MEF2C (myocyte enhancer factor 2C)

Confidence E, positive mode of regulation (811):
ABCA7, ABCC1, ABHD17A, ABHD8, ACAP1, ACIN1, ACOT7, ACRBP, ACSM1, ACSM2A, ACSM2B, ACTA1, ACTC1, ACTN2, ADAM28, ADAMDEC1, ADAP1, ADCY2, ADD1, ADI1, ADPRM, AFG3L2, AGR3, AHRR, AICDA,
AK2, AK3, AKAP17A, AKR1C2, AKR1C4, ALDOA, ALK, ALKBH5, ALKBH7, ALOXE3, ALPK2, AMPD3, ANG, ANKLE1, ANKRD1, ANKRD24, ANKRD65, ANO2, ANO3, AP2A2, APBB1, APOBEC2, ARHGAP12, ARHGAP28, ARHGEF10,
ARL4A, ARL5B, ARL6IP1, ARPC4, ARPP21, ASB10, ASB11, ASB15, ASCL3, ASMT, ASMTL, ATP1A3, ATP6V0A4, ATP6V1C2, BAIAP3, BANF2, BCL2L14, BCLAF3, BEST2, BFSP1, BMAL1, BMP10, BMP6, BNC2, BNIP3L,
BPHL, BRCA2, BRD4, BRD9, BRSK2, BTBD2, BTBD3, C10orf71, C11orf16, C11orf42, C12orf57, C19orf67, C6orf15, CABLES1, CACNA1A, CAGE1, CALML6, CAMK2A, CAMKK1, CAMKV, CAMTA2, CAPN14, CAPRIN2, CAPZA3, CASP14,
CBS, CC2D1A, CCDC171, CCDC7, CCL25, CD70, CD81, CD83, CDC25B, CDH12, CDRT4, CDY1, CDY2A, CEP192, CFAP61, CHD5, CHD8, CHMP7, CHN2, CHODL, CHP2, CHRM2, CHRNA7, CHRNB1, CKM,
CLCN6, CLEC12A, CLEC19A, CLEC4C, CLN8, CLUH, CNOT7, CNTLN, CNTROB, COL28A1, COMT, COX6A2, COXFA4, CPAMD8, CPLANE2, CRAMP1, CREB5, CRLF1, CRLS1, CRMP1, CRPPA, CRTC1, CSGALNACT1, CSN3, CSNK1G2,
CSRP3, CST9L, CTNNA3, CTNNB1, CYP4F11, CYP4F12, CYP4F2, DAPK3, DAZAP1, DCAF15, DCAF8L2, DCTN5, DDOST, DDX49, DEFB116, DEFB132, DENND1C, DFFB, DHRS7C, DHRSX, DHX15, DISP3, DLC1, DLG4, DMD,
DMTN, DNAAF5, DNAH3, DNAJC1, DNMT1, DOK2, DUSP4, DYRK4, DZANK1, EDN1, EEF1A2, EEF1E1, EEF2, EFNB3, EIF4G3, ELP4, ENO3, EPB41, EPB41L3, EPS15L1, ERICH1, ERN2, ETFBKMT, ETV1, EVC2,
EVI5L, FAM110A, FAM20C, FAM216B, FAM217A, FAM231A, FAM53A, FANCB, FANCD2, FANCF, FBLIM1, FBXL5, FBXO25, FBXO40, FBXO6, FBXW9, FERMT1, FGD4, FGF11, FGF20, FGFR4, FGFRL1, FGL1, FITM1, FLCN,
FLT3, FLYWCH1, FREM1, FRMD4A, FSHB, GALNT15, GALNT8, GATA4, GFOD1, GHRL, GLP2R, GMDS, GMNN, GNA12, GNAL, GOLGA6L7, GP1BA, GPR139, GPR158, GPR162, GREB1, GRID2IP, GRIN3B, GRIP2, GRM7,
GRPR, GTF2H4, GTF3C2, GYG2, H1-6, H2BC17, H2BC5, H3C1, H3C2, H4C12, H4C3, HACD4, HAUS8, HBA1, HBA2, HBZ, HCCS, HDAC1, HES2, HES7, HHATL, HIC1, HIC2, HJV, HLA-B,
HLA-DPA1, HLA-DRB1, HLA-DRB5, HLA-G, HNRNPC, HORMAD2, HOXA9, HOXC13, HPCAL1, HR, HS1BP3, HS3ST1, HS3ST3A1, HSPA1A, HSPB7, ICAM1, ICAM3, ID3, IFITM10, IFNA10, IFNA6, IFT140, IGF2, IL12RB1, IL17RC,
IL2RA, IL33, INS-IGF2, INSC, INSL4, INTS1, IQSEC1, IRF4, ISG15, ITFG2, ITGAD, ITIH5, ITPR2, JAG1, JARID2, JPT2, KAAG1, KANK1, KANK2, KAT14, KAZN, KBTBD11, KCNIP4, KCNJ11, KCNJ12,
KCNJ4, KCNQ1, KCTD1, KDM4C, KDM5A, KDM6B, KEAP1, KHSRP, KIAA1217, KIF13B, KIF17, KIF18A, KLHL40, KLHL41, KLRC1, KLRK1, KRT2, KRT35, KRT6B, KRTAP11-1, KRTAP19-6, KRTAP23-1, KRTAP5-3, KRTAP6-2, LAG3,
LDLRAD2, LDLRAD4, LGALS9B, LGALS9C, LIN28A, LINC03041, LMCD1, LMO3, LMOD2, LPAR5, LPIN1, LRRC10, LRRC14B, LSM5, LTBR, LURAP1L, LY6G5C, LY6G6C, LYL1, LYPD4, MAD2L2, MAGEB17, MAGEB2, MAGEB3, MAP2K2,
MAPK8IP3, MARCHF11, MB, MBTPS2, MCEMP1, MCM8, MED15, MED16, MEIOB, MEX3D, MFAP2, MFAP4, MFHAS1, MFSD12, MGST1, MIB2, MICAL2, MICAL3, MID1, MIDN, MIR1915HG, MLIP, MMEL1, MMP14, MNT,
MPDZ, MRC1, MRFAP1L1, MRGPRG, MRPL23, MRPL34, MTAP, MTIF3, MTMR9, MTPAP, MTUS1, MUC15, MXRA5, MYBBP1A, MYBPC3, MYCN, MYF6, MYH1, MYH6, MYH7, MYH8, MYL1, MYL11, MYL12B, MYL2,
MYL3, MYL7, MYLK3, MYO9B, MYOD1, MYOM3, MYOZ2, MYPN, NAPB, NAPG, NAV2, NDUFA12, NDUFB6, NDUFB9, NEBL, NEDD9, NELFA, NET1, NFIB, NHERF2, NIPA2, NKX2-2, NKX2-4, NLGN2, NLRP1,
NMRK2, NOL9, NOP56, NPHP4, NPIPB3, NPIPB5, NPM2, NPPA, NPPB, NRAP, NRIP2, NSD2, NSFL1C, NSMCE3, NT5C1B-RDH14, NUDT18, NUDT5, NUP210, NUP98, NXN, NXT1, OLFML1, OR10C1, OR10H3, OR11A1,
OR1D2, OR1E1, OR1G1, OR2J3, OR3A3, OR4N5, OR51A2, OR51A4, OR51B4, OR52A1, OR52L1, OR52N4, OR56A5, OR56B4, OSBPL1A, OTOF, OXNAD1, PABPN1, PAFAH1B1, PAQR4, PAQR9, PARP2, PAX1, PCM1, PCSK2,
PCYT1B, PDE3B, PDE4C, PDE6B, PDLIM2, PDPK1, PDPN, PDX1, PEX14, PEX5, PFKP, PGP, PHF12, PI4K2B, PI4KA, PIK3C2A, PIK3R5, PITPNM3, PKMYT1, PLAA, PLCB1, PLCB4, PLCL2, PLCZ1, PLD6,
PLEKHA7, PLIN3, PLIN4, PLXDC2, PNPLA4, PODNL1, POLR1H, POLR3D, PPM1F, PPP1R1C, PPP1R3A, PPP1R3B, PPP1R8, PPP4R1, PRAME, PRKACA, PRMT8, PRNP, PRPS1L1, PRPSAP2, PRR30, PRR36, PRSS22, PRSS33, PSMA8,
PTMS, PTPRA, PTPRM, PUM1, QDPR, RAB11FIP3, RAB36, RAB40C, RAB5A, RAB8A, RAF1, RALBP1, RANBP6, RAP1GAP, RAPGEF5, RASAL3, RASSF2, RAX2, RBFOX1, RBKS, RBM11, RBM17, RBM24, RCC2, RCL1,
RDH14, RERE, RESF1, RFTN1, RFX3, RHBDF1, RHOG, RIMKLB, RIN2, RNASE4, RNASE7, RNASE9, RNF212, RNF212B, ROCK1, ROGDI, RPGRIP1, RPL3L, RPP21, RPS4Y1, RRM1, RRM2, RSRP1, SAA4, SALL2,
SAXO1, SBF2, SBK2, SBNO2, SCML2, SCNN1A, SCNN1D, SDK1, SEL1L2, SEL1L3, SELENOI, SEMG2, SEPHS1, SERPINB6, SETD5, SETMAR, SEZ6L2, SFMBT2, SFTPA1, SGCZ, SH2D4A, SH3BP2, SH3BP5, SH3KBP1, SH3YL1,
SHBG, SHD, SHISA6, SLC17A2, SLC17A3, SLC18A1, SLC25A37, SLC25A42, SLC29A4, SLC2A9, SLC35G5, SLC39A12, SLC39A2, SLC43A2, SLC45A1, SLC47A2, SLC4A7, SLC6A19, SLCO1B3, SLCO1B7, SLIT2, SLX4, SMARCA2, SMARCA4, SMC6,
SMCHD1, SMCO1, SMG1, SMG6, SMPX, SMYD1, SNPH, SNRPN, SNX13, SOX6, SP4, SPATA13, SPDYE4, SPECC1, SPEF1, SPIRE1, SPOCK3, SPRR2E, SPRR2G, SPSB1, SREBF1, STRAP, STX18, STXBP2, STYXL2,
SUN1, SVIL, SYAP1, SYCP2L, SYNPO2L, SYT9, TANGO2, TAS2R19, TAS2R30, TAS2R31, TAS2R43, TAS2R46, TAX1BP1, TBC1D5, TBX5, TCAP, TCEANC, TECRL, TEDC2, TEKT3, TEKT5, TEX15, TEX26, TFAP2A, TGIF1,
THOC5, THSD7A, THUMPD1, TLCD3A, TLR8, TM9SF1, TMC7, TMEM107, TMEM11, TMEM114, TMEM14B, TMEM14C, TMEM18, TMEM196, TMEM39B, TNFAIP1, TNFRSF13B, TNFRSF18, TNFRSF19, TNFRSF1A, TNKS, TNNC1, TNNC2, TNNI3, TNNT1,
TNNT2, TNP2, TNPO2, TNRC18, TOMM7, TOP3B, TP73, TPI1, TPM2, TPM4, TPO, TRAPPC2, TRDMT1, TRDN, TRIB2, TRIM16, TRIM3, TRIM54, TRIM63, TRIM66, TRIM68, TRMT44, TRMT9B, TRPM5, TSG101,
TSPAN13, TUBAL3, TUBB4A, TULP3, TVP23B, TVP23C, TVP23C-CDRT4, TXNRD2, U2AF1, UBE2I, UBE2J2, UBQLNL, UMAD1, UNC45B, UPF1, UPF2, UQCRHL, USP48, USP7, UTS2, UTY, VGLL2, VLDLR, VPS13D, VPS16,
VSNL1, WASHC1, WDR35, WDR81, WFIKKN1, WNK1, WNT5B, WRAP73, WSCD1, XG, XIRP1, XIRP2, YJU2B, YY2, ZBED1, ZBTB14, ZBTB4, ZDHHC13, ZDHHC21, ZNF195, ZNF200, ZNF213, ZNF280B, ZNF43, ZNF554,
ZNF557, ZNF558, ZNF560, ZNF596, ZNF625, ZNF705A, ZNF705G, ZNF721, ZNG1A, ZNRF4, ZSWIM4
